# PMC6895929 F2

Organism: Homo sapiens
Source: Enrichr library PFOCR Pathways 2023
Set type: genes read from a pathway figure of a published paper
Resource: https://pfocr.wikipathways.org/

Genes (20):
ACP2 ANAPC16 BAMBI EPHB6 GALNT7 LAMB3 MAD2L1 MAFA MIOS NAPG NTRK3 RHOG RPS15 SGCA SLC38A1 SUFU SYTL4 TP53 TRPS1 VCAN

Study: PMC6895929
